Organism: Homo sapiens
Source: Harmonizome dataset GO Biological Process Annotations 2025
Set type: biological process
Association: gene-biological process associations from curated gene annotations
Measurement: association by literature curation

Genes (10):
ADCK2 AKR1C3 BGLAP CLCN2 DGKQ EGR1 GPRC6A H6PD PPTC7 SIRT5

Gene list: regulation of ketone biosynthetic process
Any process that modulates the frequency, rate or extent of the chemical reactions and pathways resulting in the formation of a ketone, carried out by individual cells. (Gene Ontology, GO_0010566)
Link: http://amigo.geneontology.org/amigo/term/GO:0010566
